Disease: Craniorachischisis
Species: Homo sapiens
Database: DisGeNET, curated associations
UMLS: C0152426
Class: Congenital Abnormality

Associated genes (29):
- VANGL2 (VANGL planar cell polarity protein 2): score 0.35; CTD; 1 papers
- VANGL1 (VANGL planar cell polarity protein 1): score 0.31; CTD; 2 papers
- NAT2 (N-acetyltransferase 2): score 0.30; CTD; 1 papers
- BHMT (betaine--homocysteine S-methyltransferase): score 0.30; CTD; 1 papers
- CSF2 (colony stimulating factor 2): score 0.30; CTD; 1 papers
- CYP1A2 (cytochrome P450 family 1 subfamily A member 2): score 0.30; CTD; 1 papers
- FOLR1 (folate receptor alpha): score 0.30; CTD; 1 papers
- FOLR2 (folate receptor beta): score 0.30; CTD; 1 papers
- GLI3 (GLI family zinc finger 3): score 0.30; CTD; 1 papers
- IFNG (interferon gamma): score 0.30; CTD; 1 papers
- INS (insulin): score 0.30; CTD; 1 papers
- MTHFD1 (methylenetetrahydrofolate dehydrogenase, cyclohydrolase and formyltetrahydrofolate synthetase 1): score 0.30; CTD; 2 papers
- MTHFR (methylenetetrahydrofolate reductase): score 0.30; CTD; 1 papers
- NPY1R (neuropeptide Y receptor Y1): score 0.30; CTD; 1 papers
- PAX3 (paired box 3): score 0.30; CTD; 3 papers
- PRSS8 (serine protease 8): score 0.30; CTD; 1 papers
- PYY (peptide YY): score 0.30; CTD; 1 papers
- RRM1 (ribonucleotide reductase catalytic subunit M1): score 0.30; CTD; 1 papers
- CCL2 (C-C motif chemokine ligand 2): score 0.30; CTD; 0 papers
- SKI (SKI proto-oncogene): score 0.30; CTD; 1 papers
- TBXT (T-box transcription factor T): score 0.30; CTD; 0 papers
- ZIC2 (Zic family zinc finger 2): score 0.30; CTD; 1 papers
- SPINT2 (serine peptidase inhibitor, Kunitz type 2): score 0.30; CTD; 1 papers
- CECR2 (CECR2 histone acetyl-lysine reader): score 0.30; CTD; 1 papers
- DACT1 (dishevelled binding antagonist of beta catenin 1): score 0.30; ORPHANET; 1 papers
- GHRL (ghrelin and obestatin prepropeptide): score 0.30; CTD; 1 papers
- GRHL3 (grainyhead like transcription factor 3): score 0.30; CTD; 1 papers
- FUZ (fuzzy planar cell polarity protein): score 0.30; CTD; 0 papers
- ZIC5 (Zic family zinc finger 5): score 0.30; CTD; 1 papers
